MB-28767
Homo sapiens, DGIdb

Targets (6):
- PTGER1 (prostaglandin E receptor 1): agonist; GuideToPharmacology
- PTGER2 (prostaglandin E receptor 2): agonist; GuideToPharmacology
- PTGER3 (prostaglandin E receptor 3): agonist; GuideToPharmacology
- PTGER4 (prostaglandin E receptor 4): agonist; GuideToPharmacology
- PTGFR (prostaglandin F receptor): agonist; GuideToPharmacology
- TBXA2R (thromboxane A2 receptor): agonist; GuideToPharmacology
